# Auditory Neuropathy

Organism: Rattus norvegicus
Source: Rat Genome Database disease ontology annotations
Evidence codes: ISO sequence orthology

Genes annotated directly (7):
- Diaph3 (diaphanous-related formin 3): ISO from ClinVar PMID:25741868
- Fdxr (ferredoxin reductase): ISO from ClinVar PMID:25741868
- Notch3 (notch receptor 3): ISO from ClinVar PMID:24000151
- Otof (otoferlin): ISO from ClinVar PMID:18381613
- Timm8a1 (translocase of inner mitochondrial membrane 8A1): ISO from ClinVar PMID:30634948
- Twnk (twinkle mtDNA helicase): ISO from ClinVar PMID:25741868
- Wfs1 (wolframin ER transmembrane glycoprotein): ISO from ClinVar PMID:25741868

Genes annotated directly: ISO from ClinVar (10):
Nefl, Kif5a, Trpv4, Slc52a3, Myo7a, Cdh2, Tp63, Mfn2, Cacna1a, Opa1

Further genes annotated to more specific terms (13):
- Aifm1 (apoptosis inducing factor, mitochondria associated 1)
- Atp11a (ATPase phospholipid transporting 11A)
- Cep135 (centrosomal protein 135)
- Coq8a (coenzyme Q8A)
- Diaph1 (diaphanous-related formin 1)
- H1f4 (H1.4 linker histone, cluster member)
- Myo15a (myosin XVA)
- Rab33a (RAB33A, member RAS oncogene family)
- Rai1 (retinoic acid induced 1)
- Slc17a8 (solute carrier family 17 member 8)
- Slc52a2 (solute carrier family 52 member 2)
- Tbc1d24 (TBC1 domain family, member 24)
- Tmem43 (transmembrane protein 43)

Identifier: DOID:9001890
Synonyms: Auditory dys-synchrony; Familial auditory neuropathy; Progressive auditory neuropathy
Parent terms: is a cortical deafness
Child terms with annotated genes: autosomal dominant auditory neuropathy 1 (1); auditory neuropathy and optic atrophy (1); autosomal recessive nonsyndromic deafness 9 (10); X-linked deafness 5 (2); autosomal dominant auditory neuropathy 3 (1); Autosomal Dominant Auditory Neuropathy 2 (1)
